Organism: Mus musculus
Source: miEAA, GO Annotations indirect mature

microRNAs (3):
mmu-let-7b-5p, mmu-miR-223-3p, mmu-miR-190a-5p

microRNA set: recycling endosome to Golgi transport (GO:0071955)
